GO term: chromosomal 5-methylcytosine DNA demethylation pathway
Species: Canis lupus familiaris
Database: Gene Ontology annotations
Description: A process that chemically modifies 5-methylcytosine (5meC) to make it a substrate for the base excision repair pathway, which then restores the unmodified cytosine.
Identifier: GO:0141166
Parent terms: is a DNA metabolic process
Aspect: biological process
Evidence codes: IEA electronic annotation

Genes annotated directly (3):
- TET1 (tet methylcytosine dioxygenase 1): involved in, IEA
- TET2 (tet methylcytosine dioxygenase 2): involved in, IEA
- TET3 (tet methylcytosine dioxygenase 3): involved in, IEA
